Organism: Homo sapiens
Source: Harmonizome dataset Reactome Pathways
Set type: pathway
Association: protein-pathway associations from curated pathways
Measurement: association by literature curation

Genes (17):
- APEX1 (apurinic/apyrimidinic endodeoxyribonuclease 1)
- LIG1 (DNA ligase 1)
- PCNA (proliferating cell nuclear antigen)
- POLD1 (DNA polymerase delta 1, catalytic subunit)
- POLD2 (DNA polymerase delta 2, accessory subunit)
- POLD3 (DNA polymerase delta 3, accessory subunit)
- POLD4 (DNA polymerase delta 4, accessory subunit)
- POLE (DNA polymerase epsilon, catalytic subunit)
- POLE2 (DNA polymerase epsilon 2, accessory subunit)
- RFC1 (replication factor C subunit 1)
- RFC2 (replication factor C subunit 2)
- RFC3 (replication factor C subunit 3)
- RFC4 (replication factor C subunit 4)
- RFC5 (replication factor C subunit 5)
- RPA1 (replication protein A1)
- RPA2 (replication protein A2)
- RPA3 (replication protein A3)

Gene list: Gap-filling DNA repair synthesis and ligation in GG-NER
Link: http://www.reactome.org/PathwayBrowser/#/R-HSA-5696397
